Organism: Homo sapiens
Source: NetPath, Enrichment Map gene sets

Genes (20):
BAD, FOXO1, FOXO3, FYN, GSK3A, GSK3B, IL2RG, IL7, IL7R, IRS1, JAK3, MAP2K1, MAP2K2, MAPK1, MAPK3, PIK3R1, SHC1, STAT1, STAT3, STAT5B

Pathway: IL-7
